# transcription initiation at mitochondrial promoter

Organism: Candida albicans SC5314
Source: Gene Ontology annotations
Aspect: biological process
Evidence codes: IBA biological aspect of ancestor; IEA electronic annotation

A transcription initiation process that takes place at a promoter on the mitochondrial chromosome.

Genes annotated directly (2):
- CAALFM_C202120WA (RNA polymerase specificity factor): involved in, IBA
- RPO41 (DNA-directed RNA polymerase): acts upstream of or within, IEA

Identifier: GO:0006391
Synonyms: transcription initiation from mitochondrial promoter
Parent terms: is a mitochondrial RNA metabolic process; is a DNA-templated transcription initiation; part of mitochondrial transcription
